# KDM6A (lysine demethylase 6A)

Organism: Homo sapiens
Source: TransmiR v3, ChIP-seq

Level 1: binding at a predicted promoter (333):
hsa-mir-12128, hsa-mir-563, hsa-mir-4706, hsa-mir-1277, hsa-mir-1302-6, hsa-mir-6720, hsa-mir-1296, hsa-mir-126, hsa-mir-1207, hsa-mir-3122, hsa-mir-10396a, hsa-mir-5093, hsa-mir-6784, hsa-let-7c, hsa-mir-4276, hsa-mir-4520-2, hsa-mir-12135, hsa-mir-1231, hsa-mir-3664, hsa-mir-3180-1, hsa-mir-3124, hsa-mir-451a, hsa-mir-3678, hsa-mir-4487, hsa-mir-1470,
hsa-let-7b, hsa-mir-483, hsa-mir-568, hsa-mir-4761, hsa-mir-6782, hsa-mir-200c, hsa-mir-4754, hsa-mir-12136, hsa-mir-129-2, hsa-mir-1234, hsa-mir-1184-2, hsa-mir-6721, hsa-mir-4751, hsa-mir-6753, hsa-mir-4526, hsa-mir-5580, hsa-mir-212, hsa-mir-342, hsa-mir-195, hsa-mir-7845, hsa-mir-27a, hsa-mir-150, hsa-mir-3650, hsa-mir-7844, hsa-mir-203b,
hsa-mir-6737, hsa-let-7a-3, hsa-mir-4260, hsa-mir-648, hsa-mir-6863, hsa-mir-4763, hsa-mir-4507, hsa-mir-4492, hsa-mir-107, hsa-mir-4645, hsa-mir-1284, hsa-mir-6755, hsa-mir-3188, hsa-mir-196a-2, hsa-mir-551a, hsa-mir-657, hsa-mir-12122, hsa-mir-4674, hsa-mir-4478, hsa-mir-6861, hsa-mir-1301, hsa-mir-659, hsa-mir-3945, hsa-mir-1302-3, hsa-mir-4429,
hsa-mir-9-3, hsa-mir-181c, hsa-mir-1184-3, hsa-mir-4710, hsa-mir-5087, hsa-mir-466, hsa-mir-4733, hsa-mir-1257, hsa-mir-4501, hsa-mir-3123, hsa-mir-3137, hsa-mir-1247, hsa-mir-3648-1, hsa-mir-181d, hsa-mir-3145, hsa-mir-5705, hsa-mir-3692, hsa-mir-1302-2, hsa-mir-3671, hsa-mir-505, hsa-mir-3688-2, hsa-mir-1279, hsa-mir-5194, hsa-mir-219a-1, hsa-mir-99a,
hsa-mir-3649, hsa-mir-6724-4, hsa-mir-4747, hsa-mir-6770-2, hsa-mir-6828, hsa-mir-10392, hsa-mir-1252, hsa-mir-486-1, hsa-mir-6077, hsa-mir-4737, hsa-mir-3143, hsa-mir-198, hsa-mir-5707, hsa-mir-12118, hsa-mir-7112, hsa-mir-4640, hsa-mir-9986, hsa-mir-10398, hsa-mir-4665, hsa-mir-550a-2, hsa-mir-10397, hsa-mir-6516, hsa-mir-1290, hsa-mir-6777, hsa-mir-12119,
hsa-mir-7853, hsa-mir-6129, hsa-mir-5689, hsa-mir-3927, hsa-mir-1228, hsa-mir-6073, hsa-mir-3675, hsa-mir-4505, hsa-mir-4420, hsa-mir-3680-2, hsa-mir-3180-2, hsa-mir-192, hsa-mir-1225, hsa-mir-339, hsa-mir-4683, hsa-mir-3185, hsa-mir-6826, hsa-mir-3619, hsa-mir-6080, hsa-mir-4757, hsa-mir-4537, hsa-mir-4522, hsa-mir-3622a, hsa-mir-4326, hsa-mir-5703,
hsa-mir-6511a-2, hsa-mir-5787, hsa-mir-23a, hsa-mir-671, hsa-mir-5190, hsa-mir-10393, hsa-mir-3180-5, hsa-mir-7152, hsa-mir-132, hsa-mir-6738, hsa-mir-4678, hsa-mir-211, hsa-mir-5700, hsa-mir-3190, hsa-mir-3913-1, hsa-mir-4322, hsa-mir-4515, hsa-mir-7155, hsa-mir-146b, hsa-mir-9899, hsa-mir-938, hsa-mir-3193, hsa-mir-7848, hsa-mir-564, hsa-mir-6748,
hsa-mir-1538, hsa-mir-6880, hsa-mir-604, hsa-mir-4708, hsa-mir-3158-2, hsa-mir-1302-5, hsa-mir-6772, hsa-mir-1263, hsa-mir-1238, hsa-mir-6877, hsa-mir-4695, hsa-mir-4329, hsa-mir-8078, hsa-mir-1972-1, hsa-mir-3661, hsa-mir-199a-1, hsa-mir-338, hsa-mir-3913-2, hsa-mir-378a, hsa-mir-548z, hsa-mir-3186, hsa-mir-4638, hsa-mir-6757, hsa-mir-4465, hsa-mir-4687,
hsa-mir-1229, hsa-mir-6090, hsa-mir-4785, hsa-mir-4530, hsa-mir-570, hsa-mir-24-2, hsa-mir-3648-2, hsa-mir-4728, hsa-mir-144, hsa-mir-371b, hsa-mir-1243, hsa-mir-6529, hsa-mir-138-1, hsa-mir-1250, hsa-mir-10396b, hsa-mir-8082, hsa-mir-4680, hsa-mir-1199, hsa-mir-30a, hsa-mir-5693, hsa-mir-3908, hsa-mir-4538, hsa-mir-4442, hsa-mir-10394, hsa-mir-101-1,
hsa-mir-3085, hsa-mir-492, hsa-mir-1184-1, hsa-mir-3151, hsa-mir-7973-2, hsa-mir-6089-1, hsa-mir-4660, hsa-mir-4655, hsa-mir-33b, hsa-mir-197, hsa-mir-4648, hsa-mir-11401, hsa-mir-12124, hsa-mir-6513, hsa-mir-4734, hsa-mir-12127, hsa-mir-548v, hsa-mir-5188, hsa-mir-5004, hsa-mir-3135a, hsa-mir-5191, hsa-mir-125b-2, hsa-mir-1302-10, hsa-mir-548o, hsa-mir-9-2,
hsa-mir-10526, hsa-mir-6860, hsa-mir-6844, hsa-mir-4437, hsa-mir-4516, hsa-mir-3141, hsa-mir-4464, hsa-mir-3178, hsa-mir-1206, hsa-mir-497, hsa-mir-12121, hsa-mir-6859-2, hsa-mir-4521, hsa-mir-548u, hsa-mir-190b, hsa-mir-548ay, hsa-mir-1285-2, hsa-mir-6736, hsa-mir-1262, hsa-mir-330, hsa-mir-651, hsa-mir-10523, hsa-mir-10395, hsa-mir-4793, hsa-mir-6800,
hsa-mir-4758, hsa-mir-4514, hsa-mir-5571, hsa-mir-642a, hsa-mir-629, hsa-mir-6724-1, hsa-mir-885, hsa-mir-5683, hsa-mir-4460, hsa-mir-125b-1, hsa-mir-7850, hsa-mir-4787, hsa-mir-1205, hsa-mir-3919, hsa-mir-9903, hsa-mir-12114, hsa-mir-9902-2, hsa-mir-4265, hsa-mir-4746, hsa-mir-6773, hsa-mir-5684, hsa-mir-670, hsa-mir-141, hsa-mir-7-1, hsa-mir-3180-3,
hsa-mir-548l, hsa-mir-5584, hsa-mir-320e, hsa-mir-4539, hsa-mir-6883, hsa-mir-4772, hsa-mir-5708, hsa-mir-3934, hsa-mir-3196, hsa-mir-760, hsa-mir-3180-4, hsa-mir-4280, hsa-mir-194-2, hsa-mir-626, hsa-mir-4672, hsa-mir-605, hsa-mir-639, hsa-mir-646, hsa-mir-10401, hsa-mir-1305, hsa-mir-4486, hsa-mir-1972-2, hsa-mir-6724-3, hsa-mir-3609, hsa-mir-1293,
hsa-mir-151b, hsa-mir-4736, hsa-mir-320b-1, hsa-mir-12126, hsa-mir-6842, hsa-mir-4732, hsa-mir-4667, hsa-mir-6132

Level 2: binding at a promoter supported by high-throughput data (564):
hsa-let-7a-1, hsa-let-7a-2, hsa-let-7d, hsa-let-7e, hsa-let-7f-1, hsa-let-7f-2, hsa-let-7g, hsa-let-7i, hsa-mir-100, hsa-mir-103a-1, hsa-mir-103a-2, hsa-mir-106b, hsa-mir-10a, hsa-mir-10b, hsa-mir-1178, hsa-mir-1180, hsa-mir-1181, hsa-mir-1182, hsa-mir-1183, hsa-mir-1204, hsa-mir-1224, hsa-mir-1226, hsa-mir-1227, hsa-mir-1236, hsa-mir-1244-1,
hsa-mir-1248, hsa-mir-1254-1, hsa-mir-1255b-2, hsa-mir-125a, hsa-mir-1268b, hsa-mir-1273c, hsa-mir-1273d, hsa-mir-1273h, hsa-mir-1276, hsa-mir-1278, hsa-mir-128-1, hsa-mir-1281, hsa-mir-1288, hsa-mir-1289-1, hsa-mir-1291, hsa-mir-1292, hsa-mir-1294, hsa-mir-1302-11, hsa-mir-1303, hsa-mir-1306, hsa-mir-1307, hsa-mir-130b, hsa-mir-1322, hsa-mir-1343, hsa-mir-143,
hsa-mir-145, hsa-mir-1469, hsa-mir-146a, hsa-mir-147b, hsa-mir-148a, hsa-mir-148b, hsa-mir-149, hsa-mir-151a, hsa-mir-153-2, hsa-mir-1537, hsa-mir-1539, hsa-mir-15a, hsa-mir-16-1, hsa-mir-17, hsa-mir-182, hsa-mir-1825, hsa-mir-183, hsa-mir-186, hsa-mir-18a, hsa-mir-1908, hsa-mir-1909, hsa-mir-191, hsa-mir-1910, hsa-mir-1913, hsa-mir-1914,
hsa-mir-194-1, hsa-mir-196a-1, hsa-mir-196b, hsa-mir-19a, hsa-mir-19b-1, hsa-mir-203a, hsa-mir-20a, hsa-mir-21, hsa-mir-210, hsa-mir-2110, hsa-mir-215, hsa-mir-218-1, hsa-mir-22, hsa-mir-223, hsa-mir-2276, hsa-mir-2277, hsa-mir-2278, hsa-mir-2355, hsa-mir-23b, hsa-mir-24-1, hsa-mir-2467, hsa-mir-25, hsa-mir-26a-2, hsa-mir-26b, hsa-mir-27b,
hsa-mir-28, hsa-mir-2861, hsa-mir-2909, hsa-mir-301a, hsa-mir-301b, hsa-mir-3064, hsa-mir-30b, hsa-mir-30c-1, hsa-mir-30d, hsa-mir-30e, hsa-mir-3115, hsa-mir-3121, hsa-mir-3125, hsa-mir-3127, hsa-mir-3128, hsa-mir-3130-2, hsa-mir-3132, hsa-mir-3133, hsa-mir-3134, hsa-mir-3136, hsa-mir-3138, hsa-mir-3140, hsa-mir-3142, hsa-mir-3146, hsa-mir-3150a,
hsa-mir-3153, hsa-mir-3155a, hsa-mir-3157, hsa-mir-3162, hsa-mir-3163, hsa-mir-3165, hsa-mir-3170, hsa-mir-3173, hsa-mir-3176, hsa-mir-3177, hsa-mir-3179-1, hsa-mir-3179-4, hsa-mir-3181, hsa-mir-3183, hsa-mir-3189, hsa-mir-3191, hsa-mir-3192, hsa-mir-3198-2, hsa-mir-3199-2, hsa-mir-32, hsa-mir-3202-1, hsa-mir-320a, hsa-mir-320b-2, hsa-mir-33a, hsa-mir-340,
hsa-mir-345, hsa-mir-346, hsa-mir-3605, hsa-mir-3607, hsa-mir-3611, hsa-mir-3613, hsa-mir-3614, hsa-mir-3615, hsa-mir-3618, hsa-mir-3620, hsa-mir-3651, hsa-mir-3652, hsa-mir-3653, hsa-mir-3654, hsa-mir-3655, hsa-mir-3656, hsa-mir-3659, hsa-mir-3662, hsa-mir-3666, hsa-mir-3677, hsa-mir-3679, hsa-mir-3680-1, hsa-mir-3684, hsa-mir-3691, hsa-mir-375,
hsa-mir-378d-2, hsa-mir-378j, hsa-mir-3909, hsa-mir-3912, hsa-mir-3917, hsa-mir-3922, hsa-mir-3926-1, hsa-mir-3935, hsa-mir-3936, hsa-mir-3938, hsa-mir-3939, hsa-mir-3940, hsa-mir-3941, hsa-mir-3942, hsa-mir-3944, hsa-mir-3960, hsa-mir-3973, hsa-mir-424, hsa-mir-425, hsa-mir-4258, hsa-mir-4263, hsa-mir-4285, hsa-mir-4293, hsa-mir-4296, hsa-mir-4306,
hsa-mir-4308, hsa-mir-4312, hsa-mir-4323, hsa-mir-4422, hsa-mir-4424, hsa-mir-4427, hsa-mir-4428, hsa-mir-4434, hsa-mir-4435-1, hsa-mir-4440, hsa-mir-4441, hsa-mir-4444-1, hsa-mir-4448, hsa-mir-4449, hsa-mir-4451, hsa-mir-4452, hsa-mir-4453, hsa-mir-4457, hsa-mir-4458, hsa-mir-4459, hsa-mir-4461, hsa-mir-4467, hsa-mir-4469, hsa-mir-4470, hsa-mir-4473,
hsa-mir-4474, hsa-mir-4479, hsa-mir-4480, hsa-mir-4485, hsa-mir-449a, hsa-mir-449b, hsa-mir-449c, hsa-mir-4504, hsa-mir-4506, hsa-mir-450a-1, hsa-mir-450a-2, hsa-mir-450b, hsa-mir-4511, hsa-mir-4512, hsa-mir-4517, hsa-mir-4519, hsa-mir-4523, hsa-mir-4525, hsa-mir-454, hsa-mir-4633, hsa-mir-4637, hsa-mir-4639, hsa-mir-4641, hsa-mir-4642, hsa-mir-4644,
hsa-mir-4646, hsa-mir-4647, hsa-mir-4651, hsa-mir-4653, hsa-mir-4654, hsa-mir-4657, hsa-mir-4658, hsa-mir-4663, hsa-mir-4666a, hsa-mir-4668, hsa-mir-4669, hsa-mir-4673, hsa-mir-4677, hsa-mir-4688, hsa-mir-4690, hsa-mir-4691, hsa-mir-4700, hsa-mir-4709, hsa-mir-4713, hsa-mir-4714, hsa-mir-4720, hsa-mir-4721, hsa-mir-4722, hsa-mir-4723, hsa-mir-4724,
hsa-mir-4726, hsa-mir-4727, hsa-mir-4730, hsa-mir-4738, hsa-mir-4742, hsa-mir-4744, hsa-mir-4745, hsa-mir-4748, hsa-mir-4749, hsa-mir-4750, hsa-mir-4753, hsa-mir-4755, hsa-mir-4756, hsa-mir-4769, hsa-mir-4775, hsa-mir-4779, hsa-mir-4781, hsa-mir-4782, hsa-mir-4784, hsa-mir-4786, hsa-mir-4794, hsa-mir-4796, hsa-mir-4797, hsa-mir-4799, hsa-mir-4800,
hsa-mir-484, hsa-mir-491, hsa-mir-4999, hsa-mir-5000, hsa-mir-5001, hsa-mir-5003, hsa-mir-5008, hsa-mir-5010, hsa-mir-503, hsa-mir-504, hsa-mir-5047, hsa-mir-5088, hsa-mir-5089, hsa-mir-5090, hsa-mir-5091, hsa-mir-5096, hsa-mir-5187, hsa-mir-5189, hsa-mir-542, hsa-mir-548aa-2, hsa-mir-548ac, hsa-mir-548al, hsa-mir-548an, hsa-mir-548aq, hsa-mir-548ar,
hsa-mir-548at, hsa-mir-548aw, hsa-mir-548b, hsa-mir-548c, hsa-mir-548d-1, hsa-mir-548e, hsa-mir-548h-3, hsa-mir-548j, hsa-mir-548n, hsa-mir-548o-2, hsa-mir-548s, hsa-mir-550a-1, hsa-mir-554, hsa-mir-555, hsa-mir-556, hsa-mir-558, hsa-mir-5581, hsa-mir-5582, hsa-mir-5585, hsa-mir-5587, hsa-mir-562, hsa-mir-5687, hsa-mir-569, hsa-mir-5690, hsa-mir-5692b,
hsa-mir-5695, hsa-mir-5697, hsa-mir-5706, hsa-mir-576, hsa-mir-577, hsa-mir-578, hsa-mir-579, hsa-mir-580, hsa-mir-581, hsa-mir-582, hsa-mir-583, hsa-mir-584, hsa-mir-586, hsa-mir-588, hsa-mir-589, hsa-mir-590, hsa-mir-593, hsa-mir-595, hsa-mir-597, hsa-mir-600, hsa-mir-601, hsa-mir-607, hsa-mir-6070, hsa-mir-6075, hsa-mir-6079,
hsa-mir-6081, hsa-mir-6084, hsa-mir-611, hsa-mir-612, hsa-mir-6124, hsa-mir-6125, hsa-mir-613, hsa-mir-614, hsa-mir-615, hsa-mir-616, hsa-mir-619, hsa-mir-620, hsa-mir-621, hsa-mir-623, hsa-mir-624, hsa-mir-625, hsa-mir-628, hsa-mir-630, hsa-mir-634, hsa-mir-635, hsa-mir-636, hsa-mir-637, hsa-mir-638, hsa-mir-640, hsa-mir-641,
hsa-mir-647, hsa-mir-6504, hsa-mir-6505, hsa-mir-6506, hsa-mir-6508, hsa-mir-6509, hsa-mir-6511a-1, hsa-mir-6511b-1, hsa-mir-6511b-2, hsa-mir-6514, hsa-mir-6515, hsa-mir-658, hsa-mir-661, hsa-mir-664a, hsa-mir-664b, hsa-mir-6719, hsa-mir-6726, hsa-mir-6728, hsa-mir-6729, hsa-mir-6730, hsa-mir-6732, hsa-mir-6734, hsa-mir-6739, hsa-mir-6741, hsa-mir-6742,
hsa-mir-6743, hsa-mir-6745, hsa-mir-6746, hsa-mir-6747, hsa-mir-6749, hsa-mir-6750, hsa-mir-6751, hsa-mir-6758, hsa-mir-6759, hsa-mir-676, hsa-mir-6762, hsa-mir-6763, hsa-mir-6764, hsa-mir-6766, hsa-mir-6767, hsa-mir-6769a, hsa-mir-6770-1, hsa-mir-6770-3, hsa-mir-6775, hsa-mir-6776, hsa-mir-6779, hsa-mir-6780a, hsa-mir-6780b, hsa-mir-6781, hsa-mir-6785,
hsa-mir-6786, hsa-mir-6787, hsa-mir-6789, hsa-mir-6790, hsa-mir-6791, hsa-mir-6792, hsa-mir-6793, hsa-mir-6796, hsa-mir-6797, hsa-mir-6798, hsa-mir-6799, hsa-mir-6801, hsa-mir-6802, hsa-mir-6803, hsa-mir-6804, hsa-mir-6806, hsa-mir-6807, hsa-mir-6808, hsa-mir-6810, hsa-mir-6816, hsa-mir-6817, hsa-mir-6818, hsa-mir-6819, hsa-mir-6821, hsa-mir-6823,
hsa-mir-6824, hsa-mir-6825, hsa-mir-6827, hsa-mir-6829, hsa-mir-6831, hsa-mir-6832, hsa-mir-6833, hsa-mir-6834, hsa-mir-6835, hsa-mir-6836, hsa-mir-6838, hsa-mir-6840, hsa-mir-6845, hsa-mir-6847, hsa-mir-6848, hsa-mir-6849, hsa-mir-6850, hsa-mir-6852, hsa-mir-6853, hsa-mir-6855, hsa-mir-6857, hsa-mir-6858, hsa-mir-6859-1, hsa-mir-6859-3, hsa-mir-6862-1,
hsa-mir-6862-2, hsa-mir-6864, hsa-mir-6865, hsa-mir-6866, hsa-mir-6868, hsa-mir-6869, hsa-mir-6870, hsa-mir-6871, hsa-mir-6872, hsa-mir-6873, hsa-mir-6874, hsa-mir-6875, hsa-mir-6876, hsa-mir-6878, hsa-mir-6879, hsa-mir-6881, hsa-mir-6882, hsa-mir-6884, hsa-mir-6885, hsa-mir-6888, hsa-mir-6889, hsa-mir-6892, hsa-mir-6894, hsa-mir-6895, hsa-mir-7-3,
hsa-mir-7106, hsa-mir-7107, hsa-mir-7108, hsa-mir-7109, hsa-mir-7111, hsa-mir-7113, hsa-mir-7114, hsa-mir-7150, hsa-mir-7161, hsa-mir-761, hsa-mir-762, hsa-mir-765, hsa-mir-769, hsa-mir-7703, hsa-mir-7705, hsa-mir-7854, hsa-mir-7974, hsa-mir-7976, hsa-mir-8063, hsa-mir-8072, hsa-mir-8073, hsa-mir-8077, hsa-mir-8085, hsa-mir-8086, hsa-mir-877,
hsa-mir-922, hsa-mir-92a-1, hsa-mir-92b, hsa-mir-93, hsa-mir-933, hsa-mir-937, hsa-mir-939, hsa-mir-940, hsa-mir-942, hsa-mir-943, hsa-mir-95, hsa-mir-96, hsa-mir-98, hsa-mir-99b
